Organism: Homo sapiens
Source: Enrichr library Rummagene signatures
Set type: gene sets mined from supplementary tables of open-access papers
Resource: https://rummagene.com/

Labelled up (65):
- SDHAF3 (succinate dehydrogenase complex assembly factor 3)
- FLOT1 (flotillin 1)
- SLC39A7 (solute carrier family 39 member 7)
- CDH1 (cadherin 1)
- SGMS2 (sphingomyelin synthase 2)
- SORT1 (sortilin 1)
- NAPEPLD (N-acyl phosphatidylethanolamine phospholipase D)
- NNT (nicotinamide nucleotide transhydrogenase)
- VGLL1 (vestigial like family member 1)
- PLEKHS1 (pleckstrin homology domain containing S1)
- TSPAN33 (tetraspanin 33)
- RCOR3 (REST corepressor 3)
- DENND2D (DENN domain containing 2D)
- ATP10D (ATPase phospholipid transporting 10D (putative))
- VTCN1 (V-set domain containing T cell activation inhibitor 1)
- MAN1A2 (mannosidase alpha class 1A member 2)
- MDK (midkine)
- PRKACA (protein kinase cAMP-activated catalytic subunit alpha)
- SLC33A1 (solute carrier family 33 member 1)
- MLLT11 (MLLT11 transcription factor 7 cofactor)
- DHRS1 (dehydrogenase/reductase 1)
- LRRC8B (leucine rich repeat containing 8 VRAC subunit B)
- SDC1 (syndecan 1)
- FNBP1L (formin binding protein 1 like)
- TM4SF1 (transmembrane 4 L six family member 1)
- GTF2H5 (general transcription factor IIH subunit 5)
- MPZL2 (myelin protein zero like 2)
- HERC3 (HECT and RLD domain containing E3 ubiquitin protein ligase 3)
- CP (ceruloplasmin)
- SLC24A3 (solute carrier family 24 member 3)
- LTBP1 (latent transforming growth factor beta binding protein 1)
- CCNG2 (cyclin G2)
- MYORG (myogenesis regulating glycosidase)
- PRXL2A (peroxiredoxin like 2A)
- GSTK1 (glutathione S-transferase kappa 1)
- NDRG2 (NDRG family member 2)
- BPNT1 (3'(2'), 5'-bisphosphate nucleotidase 1)
- CASP6 (caspase 6)
- PLRG1 (pleiotropic regulator 1)
- NRP1 (neuropilin 1)
- KLHDC3 (kelch domain containing 3)
- SH3YL1 (SH3 and SYLF domain containing 1)
- NUCB2 (nucleobindin 2)
- PDCD4 (programmed cell death 4)
- FN1 (fibronectin 1)
- TCEA3 (transcription elongation factor A3)
- TRIB2 (tribbles pseudokinase 2)
- PNPLA8 (patatin like domain 8, phospholipase A2)
- RRAGD (Ras related GTP binding D)
- ERCC5 (ERCC excision repair 5, endonuclease)
- CAPN7 (calpain 7)
- TPM2 (tropomyosin 2)
- SMARCA1 (SNF2 related chromatin remodeling ATPase 1)
- LIMK2 (LIM domain kinase 2)
- CRABP2 (cellular retinoic acid binding protein 2)
- EFEMP1 (EGF-like fibulin extracellular matrix protein 1)
- CD14 (CD14 molecule)
- SVBP (small vasohibin binding protein)
- LPP (LIM domain containing preferred translocation partner in lipoma)
- SULF2 (sulfatase 2)
- STOM (stomatin)
- ECI2 (enoyl-CoA delta isomerase 2)
- MYO6 (myosin VI)
- BLVRA (biliverdin reductase A)
- DDAH2 (DDAH family member 2, ADMA-independent)

Gene set: PMC3781103-pone.0074993.s010.xlsx-c 468- RNA-seq UP-Unnamed 4
Study: PMC3781103
